Curated Gene Ontology annotations of one organism (part 2 of 2)
Evidence codes: EXP inferred from experiment; HDA high-throughput direct assay; IC inferred by curator; IDA direct assay; IEP expression pattern; IGI genetic interaction; IMP mutant phenotype; IPI physical interaction; ISA sequence alignment; ISM sequence model; ISO sequence orthology; ISS sequence or structural similarity; NAS non-traceable author statement; RCA reviewed computational analysis; TAS traceable author statement

glycerol-3-phosphate metabolic process (biological process, GO:0006072)
- GK: acts upstream of or within, IDA PMID:10759857; involved in, IDA PMID:10759857; involved in, IDA PMID:11154065

glycerophospholipid metabolic process (biological process, GO:0006650)
- P09194: acts upstream of or within, IMP PMID:19503825

glycolytic process (biological process, GO:0006096)
- P04789: acts upstream of or within, IMP PMID:17176070
- PGAM: acts upstream of or within, TAS PMID:10691985
- ALD: acts upstream of or within, IDA PMID:32329788
- pfk: acts upstream of or within, IC PMID:9461292
- GK: involved in, NAS PMID:11154065; involved in, NAS PMID:10759857

hexose transmembrane transport (biological process, GO:0008645)
- THT2A (Glucose transporter 2A): acts upstream of or within, IDA PMID:8554506

inositol biosynthetic process (biological process, GO:0006021)
- INO1: involved in, IDA PMID:16824097

interstrand cross-link repair (biological process, GO:0036297)
- MRE11: acts upstream of or within, IMP PMID:31082713

lipid metabolic process (biological process, GO:0006629)
- P09194: acts upstream of or within, IMP PMID:19503825

mRNA modification (biological process, GO:0016556)
- REL2: acts upstream of or within, TAS PMID:11134327

microtubule-based process (biological process, GO:0007017)
- TEF1: acts upstream of or within, TAS PMID:8061523

mitochondrial RNA 3'-end processing (biological process, GO:0000965)
- DSS1: acts upstream of or within, IMP PMID:26833087

mitochondrial RNA 5'-end processing (biological process, GO:0000964)
- DSS1: acts upstream of or within, IMP PMID:18032430

mitochondrial RNA processing (biological process, GO:0000963)
- DSS1: involved in, IDA PMID:15470249

mitochondrial mRNA modification (biological process, GO:0080156)
- MPSS3: involved in, IMP PMID:26833087
- MPSS1: involved in, IMP PMID:26833087
- DSS1: involved in, IMP PMID:26833087
- KRET1: involved in, IMP PMID:20086102; involved in, IMP PMID:26833087
- MPSS2: involved in, IMP PMID:26833087

mitotic cell cycle (biological process, GO:0000278)
- CRK1: acts upstream of or within, TAS PMID:7557404
- CRK3: acts upstream of or within, TAS PMID:7557404

negative regulation of G1/S transition of mitotic cell cycle (biological process, GO:2000134)
- ZFK: acts upstream of or within, IMP PMID:11454198

negative regulation of growth (biological process, GO:0045926)
- ZFK: acts upstream of or within, IMP PMID:11454198

negative regulation of reactive oxygen species metabolic process (biological process, GO:2000378)
- PDEA: acts upstream of or within, ISO

nuclear export (biological process, GO:0051168)
- XPO1: acts upstream of or within, TAS PMID:12684371

nucleobase-containing compound metabolic process (biological process, GO:0006139)
- HEL64: acts upstream of or within, ISM

outer dynein arm assembly (biological process, GO:0036158)
- dnaaf11: acts upstream of or within, ISS

pentose-phosphate shunt (biological process, GO:0006098)
- GND: acts upstream of or within, ISM; acts upstream of or within, ISM PMID:9920387

poly-N-acetyllactosamine biosynthetic process (biological process, GO:0030311)
- GNA1: involved in, IMP PMID:21531872

polyamine biosynthetic process (biological process, GO:0006596)
- P07805 (Ornithine decarboxylase): acts upstream of or within, TAS PMID:10985770

polyol transmembrane transport (biological process, GO:0015791)
- AQP3: involved in, IDA PMID:15294911

positive regulation of catalytic activity (biological process, GO:0043085)
- A5HNV6: involved in, IDA PMID:17485680

positive regulation of spermidine biosynthetic process (biological process, GO:1901307)
- A5HNV6: involved in, IMP PMID:18949025
- P50244: involved in, IMP PMID:18949025

positive regulation of trypanothione biosynthetic process (biological process, GO:1905724)
- P50244: involved in, IMP PMID:18949025

post-transcriptional regulation of gene expression (biological process, GO:0010608)
- PEX14: acts upstream of or within, IDA PMID:24945722
- RPS12: acts upstream of or within, IDA PMID:24945722
- ERF1 (Eukaryotic peptide chain release factor subunit 1): acts upstream of or within, IDA PMID:26784394

protein folding (biological process, GO:0006457)
- HSP83: acts upstream of or within, ISA; involved in, NAS PMID:2515434
- HSP60: acts upstream of or within, ISA
- cypA: acts upstream of or within, ISM

protein homooligomerization (biological process, GO:0051260)
- KRET1: involved in, IDA PMID:27744351

protein import into mitochondrial matrix (biological process, GO:0030150)
- HSP60: acts upstream of or within, ISA

protein localization to cilium (biological process, GO:0061512)
- dnaaf11: acts upstream of or within, ISS

protein localization to motile cilium (biological process, GO:0120229)
- dnaaf11: involved in, ISS

protein phosphorylation (biological process, GO:0006468)
- CRK1: acts upstream of or within, ISM
- ZFK: acts upstream of or within, ISM
- CRK3: acts upstream of or within, ISM

protein refolding (biological process, GO:0042026)
- HSP83: acts upstream of or within, ISA

protein targeting to vacuole (biological process, GO:0006623)
- PEX14: acts upstream of or within, IDA PMID:12709066

proteolysis (biological process, GO:0006508)
- MCA4: acts upstream of or within, ISM
- MCA3 (Metacaspase-3): involved in, IDA PMID:21949125
- opb: acts upstream of or within, ISM

purine ribonucleoside salvage (biological process, GO:0006166)
- O15727: acts upstream of or within, IEP PMID:9442052

rRNA modification (biological process, GO:0000154)
- KRET1: involved in, IMP PMID:20086102

regulation of cell cycle (biological process, GO:0051726)
- dnaaf11: involved in, IMP PMID:15831481

regulation of cytokinesis (biological process, GO:0032465)
- P69103: acts upstream of or within, IMP PMID:18786142

regulation of ubiquitin-dependent protein catabolic process (biological process, GO:2000058)
- CK1.2 (Casein kinase I isoform 2): involved in, IMP PMID:27002830

response to heat (biological process, GO:0009408)
- P11145: acts upstream of or within, IEP PMID:23592996
- HSP83: involved in, NAS PMID:2515434

response to unfolded protein (biological process, GO:0006986)
- HSP83: acts upstream of or within, ISA; involved in, NAS PMID:2515434

ribosome biogenesis (biological process, GO:0042254)
- NOG1: acts upstream of or within, ISA

signal transduction (biological process, GO:0007165)
- PDEA: acts upstream of or within, ISM

transcription initiation at RNA polymerase II promoter (biological process, GO:0006367)
- tf2b: involved in, IDA PMID:16554554

translation (biological process, GO:0006412)
- RPL44: acts upstream of or within, ISM
- RPL30: acts upstream of or within, ISM
- RPL27A: acts upstream of or within, ISM
- RPS12: acts upstream of or within, ISM

trypanothione biosynthetic process (biological process, GO:0019342)
- A5HNV6: involved in, IMP PMID:18949025

ubiquitin-dependent protein catabolic process (biological process, GO:0006511)
- PSB4: acts upstream of or within, ISM
- Q9XZG5: acts upstream of or within, ISM
- PSB3: acts upstream of or within, ISM
- PSA4: acts upstream of or within, ISM
- Q9U793: acts upstream of or within, ISM

urea transmembrane transport (biological process, GO:0071918)
- AQP2: involved in, IDA PMID:15294911
- AQP3: involved in, IDA PMID:15294911

water transport (biological process, GO:0006833)
- AQP2: involved in, IDA PMID:15294911
- AQP1: involved in, IDA PMID:15294911
- AQP3: involved in, IDA PMID:15294911

3',5'-cyclic-nucleotide phosphodiesterase activity (molecular function, GO:0004114)
- PDEA: enables, ISM

3'-5'-RNA exonuclease activity (molecular function, GO:0000175)
- DSS1: enables, IMP PMID:26833087

6-phosphofructokinase activity (molecular function, GO:0003872)
- pfk: enables, TAS PMID:9461292

ATP binding (molecular function, GO:0005524)
- HEL64: enables, ISM
- CRK1: enables, ISM
- MRPE: enables, ISM PMID:11918801
- ZFK: enables, ISM
- pfk: enables, IDA PMID:12162732
- CRK3: enables, ISM
- GK: enables, IDA PMID:10759857

ATP hydrolysis activity (molecular function, GO:0016887)
- P11145: enables, IDA PMID:31766407
- HSP83: enables, NAS PMID:2515434
- P12433: enables, ISS
- P12432: enables, ISS

ATPase-coupled transmembrane transporter activity (molecular function, GO:0042626)
- MRPE: enables, ISM

C-type glycerophospholipase activity (molecular function, GO:0004629)
- P09194: enables, TAS PMID:9574933

D-arabinose 1-dehydrogenase [NAD(P)+] activity (molecular function, GO:0045290)
- Q9GV41: enables, TAS PMID:17320480

DNA binding (molecular function, GO:0003677)
- JBP1: enables, IDA PMID:17389644; enables, IDA PMID:15694344
- H2Bvar: enables, ISM

DNA topoisomerase type II (double strand cut, ATP-hydrolyzing) activity (molecular function, GO:0003918)
- TOP2: enables, ISM

DNA-directed RNA polymerase activity (molecular function, GO:0003899)
- RPA2: enables, ISM
- P08968: enables, ISA

FAD binding (molecular function, GO:0071949)
- O97157: enables, ISS

GPI-anchor transamidase activity (molecular function, GO:0003923)
- TbGAA1: enables, IDA PMID:12958211
- TTA1: enables, IMP PMID:12958211

NADP binding (molecular function, GO:0050661)
- GND: enables, EXP PMID:9920387

RNA binding (molecular function, GO:0003723)
- RPL27A: enables, ISA
- P17959: enables, ISM

RNA exonuclease activity (molecular function, GO:0004532)
- DSS1: enables, IMP PMID:18032430

RNA ligase (ATP) activity (molecular function, GO:0003972)
- REL2: enables, TAS PMID:11233974
- REL1: enables, IDA PMID:11251122; enables, ISS

RNA polymerase II complex binding (molecular function, GO:0000993)
- tf2b: enables, IDA PMID:16554554

RNA polymerase II general transcription initiation factor activity (molecular function, GO:0016251)
- tf2b: enables, IDA PMID:16554554

RNA uridylyltransferase activity (molecular function, GO:0050265)
- TUT3: enables, IDA PMID:18191648; enables, IDA PMID:15304317
- MEAT1: enables, IDA PMID:19465686; enables, EXP PMID:20403364
- KRET2: enables, IDA PMID:12820966; enables, IDA PMID:16281058; enables, IDA PMID:18191648
- KRET1: enables, IDA PMID:18191648; enables, IDA PMID:27744351; enables, IDA PMID:26833087

actin binding (molecular function, GO:0003779)
- Q26734: enables, ISM

adenosylmethionine decarboxylase activity (molecular function, GO:0004014)
- A5HNV6: contributes to, IDA PMID:17485680; contributes to, IMP PMID:18949025
- P50244: enables, IDA PMID:17485680; enables, IMP PMID:18949025

alkylglycerone-phosphate synthase activity (molecular function, GO:0008609)
- O97157: enables, ISS

alternative oxidase activity (molecular function, GO:0009916)
- AOX: enables, IDA PMID:12633849

calcium ion binding (molecular function, GO:0005509)
- Q26677: enables, ISM
- P69097: enables, IDA PMID:1603064
- FCABP: enables, ISM

calmodulin binding (molecular function, GO:0005516)
- TEF1: enables, IDA PMID:8083206; enables, ISA

cysteine-type endopeptidase activity (molecular function, GO:0004197)
- MCA4: NOT enables, IDA PMID:21949125
- MCA3: enables, IDA PMID:21949125

cytochrome-c oxidase activity (molecular function, GO:0004129)
- COXI: enables, ISS
- COXII: enables, ISS

damaged DNA binding (molecular function, GO:0003684)
- MRE11: enables, TAS PMID:12467970

disulfide oxidoreductase activity (molecular function, GO:0015036)
- Q04933: enables, ISM
- trx: enables, IDA PMID:10713060

endopeptidase activity (molecular function, GO:0004175)
- PSB4: enables, TAS PMID:9741626
- PSB3: enables, TAS PMID:9741626
- Q9U793: enables, ISM

enzyme activator activity (molecular function, GO:0008047)
- A5HNV6: enables, IDA PMID:17485680; enables, IMP PMID:18949025

enzyme binding (molecular function, GO:0019899)
- A5HNV6: enables, IPI with UniProtKB:P50244 PMID:17485680

exoribonuclease II activity (molecular function, GO:0008859)
- DSS1: enables, EXP PMID:26833087

ferric iron binding (molecular function, GO:0008199)
- AOX: enables, IDA PMID:20056101

fructose-bisphosphate aldolase activity (molecular function, GO:0004332)
- ALD: enables, IDA PMID:32329788

glucosamine 6-phosphate N-acetyltransferase activity (molecular function, GO:0004343)
- GNA1: enables, IMP PMID:21531872

glyceraldehyde-3-phosphate dehydrogenase (NAD+) (phosphorylating) activity (molecular function, GO:0004365)
- P10097: enables, ISM

glycerol channel activity (molecular function, GO:0015254)
- AQP2: enables, IDA PMID:15294911
- AQP1: enables, IDA PMID:15294911
- AQP3: enables, IDA PMID:15294911

glycerol kinase activity (molecular function, GO:0004370)
- GK: enables, IDA PMID:10759857; enables, IDA PMID:11154065

hexose transmembrane transporter activity (molecular function, GO:0015149)
- THT2A: enables, IMP PMID:8554506

hydrolase activity (molecular function, GO:0016787)
- MRE11: enables, ISM

hydrolase activity, acting on carbon-nitrogen (but not peptide) bonds (molecular function, GO:0016810)
- O15727: enables, IDA PMID:9442052

identical protein binding (molecular function, GO:0042802)
- GNA1: enables, IDA PMID:21531872

inositol-3-phosphate synthase activity (molecular function, GO:0004512)
- INO1: enables, IDA PMID:16824097

kinase activity (molecular function, GO:0016301)
- ZFK: enables, IDA PMID:11454198

mRNA binding (molecular function, GO:0003729)
- P69103: enables, IDA PMID:26784394
- TEF1: enables, IDA PMID:26784394
- ERF1: enables, IDA PMID:26784394

magnesium ion binding (molecular function, GO:0000287)
- Q9NDH8: enables, IDA PMID:12869196

mannosyltransferase activity (molecular function, GO:0000030)
- GPI10 (GPI mannosyltransferase 3): enables, TAS PMID:10954751

ornithine decarboxylase activity (molecular function, GO:0004586)
- P07805: enables, IDA PMID:10985770

oxidoreductase activity (molecular function, GO:0016491)
- AOX: enables, TAS PMID:12188215
- Q7Z270: enables, ISM

peptidase activity (molecular function, GO:0008233)
- MCA4: enables, IGI with UniProtKB:Q08601 PMID:12062425

phosphate ion binding (molecular function, GO:0042301)
- pfk: enables, IDA PMID:30230089

phosphatidylinositol deacylase activity (molecular function, GO:0050185)
- GPIdeAc: enables, IDA PMID:11532956

phosphogluconate dehydrogenase (decarboxylating) activity (molecular function, GO:0004616)
- GND: enables, EXP PMID:9920387

phosphoglycerate kinase activity (molecular function, GO:0004618)
- P07378 (Phosphoglycerate kinase, glycosomal): enables, ISS
- P07377 (Phosphoglycerate kinase, cytosolic): enables, ISS
- P08892 (Phosphoglycerate kinase A): enables, ISS
- P08893 (Phosphoglycerate kinase, cytosolic): enables, ISS
- P08891 (Phosphoglycerate kinase A): enables, ISS

phosphopyruvate hydratase activity (molecular function, GO:0004634)
- Q9NDH8: enables, IDA PMID:12869196; enables, ISS PMID:17382932

polyol transmembrane transporter activity (molecular function, GO:0015166)
- AQP3: enables, IDA PMID:15294911

protein binding (molecular function, GO:0005515)
- TRP11 (DNA-directed RNA polymerase I subunit RPA1): enables, IPI with UniProtKB:Q381Y8 PMID:19165144
- MPSS3: enables, IPI with UniProtKB:A0A120KVR5, UniProtKB:A0A120KVR8, UniProtKB:Q86MA2, UniProtKB:Q8WQX5 PMID:26833087
- KMP-11/1: enables, IPI with GeneDB:Tb927.11.3300 PMID:26504079
- ESAG6: enables, IPI with UniProtKB:Q8WPU2 PMID:7957316
- O43937: enables, IPI with GeneDB:Tb927.11.1350 PMID:32184243
- KRET2: enables, IPI with UniProtKB:Q95W15 PMID:12820966; enables, IPI with UniProtKB:Q95W15 PMID:20362585
- PEX14: enables, IPI with UniProtKB:Q57W55 PMID:26762183
- MPSS1: enables, IPI with UniProtKB:A0A120KVR5, UniProtKB:A0A120KVW2, UniProtKB:Q86MA2, UniProtKB:Q8WQX5 PMID:26833087
- CRK3: enables, IPI with GeneDB:Tb927.11.14080 PMID:10722661; enables, IPI with GeneDB:Tb927.11.16720 PMID:12682070
- P50244: enables, IPI with UniProtKB:A5HNV6 PMID:17485680
- ESAG7: enables, IPI with UniProtKB:Q8WPU1 PMID:7957316
- DSS1: enables, IPI with UniProtKB:A0A120KVR5, UniProtKB:A0A120KVR8, UniProtKB:A0A120KVW2, UniProtKB:Q8WQX5 PMID:26833087
- KRET1: enables, IPI with UniProtKB:A0A120KVR5, UniProtKB:A0A120KVR8, UniProtKB:A0A120KVW2, UniProtKB:Q86MA2 PMID:26833087
- MPSS2: enables, IPI with UniProtKB:A0A120KVR8, UniProtKB:A0A120KVW2, UniProtKB:Q86MA2, UniProtKB:Q8WQX5 PMID:26833087

protein disulfide isomerase activity (molecular function, GO:0003756)
- trx: enables, IDA PMID:10713060

protein heterodimerization activity (molecular function, GO:0046982)
- A5HNV6: enables, IPI with UniProtKB:P50244 PMID:17485680
- P50244: enables, IPI with UniProtKB:A5HNV6 PMID:17485680

protein homodimerization activity (molecular function, GO:0042803)
- GNA1: enables, IDA PMID:21531872

protein serine kinase activity (molecular function, GO:0106310)
- CK1.2: enables, EXP PMID:19450734; enables, EXP PMID:27002830

protein serine/threonine kinase activity (molecular function, GO:0004674)
- CRK1: enables, ISM
- CK1.2: enables, IDA PMID:27002830; enables, IDA PMID:19450734
- ZFK: enables, ISM
- CRK3: enables, ISM

proton-transporting ATPase activity, rotational mechanism (molecular function, GO:0046961)
- O43937: enables, ISM

pteridine reductase activity (molecular function, GO:0047040)
- PTR1 (Pteridine reductase): enables, IMP PMID:20545846

ribonucleoside-diphosphate reductase activity, thioredoxin disulfide as acceptor (molecular function, GO:0004748)
- RNR1: enables, IDA PMID:9192674; enables, ISS

serine-type peptidase activity (molecular function, GO:0008236)
- opb: enables, ISM

structural constituent of ribosome (molecular function, GO:0003735)
- RPL44: enables, ISM
- RPL30: enables, ISM
- RPL27A: enables, ISM
- RPS12: enables, ISM

thymine dioxygenase activity (molecular function, GO:0050341)
- JBP1: enables, ISS; enables, TAS PMID:17389644

transferrin receptor activity (molecular function, GO:0004998)
- ESAG6: enables, IDA PMID:7957316
- ESAG7: enables, IDA PMID:7957316

triose-phosphate isomerase activity (molecular function, GO:0004807)
- P04789: enables, IDA PMID:31992784; enables, IMP PMID:17176070; enables, IMP PMID:30268499

urea transmembrane transporter activity (molecular function, GO:0015204)
- AQP2: enables, IDA PMID:15294911
- AQP3: enables, IDA PMID:15294911

water channel activity (molecular function, GO:0015250)
- AQP2: enables, IDA PMID:15294911
- AQP1: enables, IDA PMID:15294911
- AQP3: enables, IDA PMID:15294911

Organism: Trypanosoma brucei brucei
